Yersinia infection (part 2 of 2)
Homo sapiens, miEAA, KEGG mature

microRNAs, continued:
hsa-miR-519c-5p, hsa-miR-4328, hsa-miR-6769a-5p, hsa-miR-107, hsa-miR-4795-3p, hsa-miR-200c-3p, hsa-miR-302b-3p, hsa-miR-3185, hsa-miR-502-5p, hsa-miR-4693-3p, hsa-miR-320a-3p, hsa-miR-296-3p, hsa-miR-5680, hsa-miR-625-3p, hsa-miR-6516-5p, hsa-miR-6859-3p, hsa-miR-6819-5p, hsa-miR-4757-5p, hsa-miR-6088, hsa-miR-3670, hsa-miR-1233-5p, hsa-miR-199a-3p, hsa-miR-4487, hsa-miR-6866-5p, hsa-miR-4662b,
hsa-miR-219a-1-3p, hsa-miR-491-5p, hsa-miR-4797-5p, hsa-miR-4316, hsa-miR-421, hsa-miR-3671, hsa-miR-5582-3p, hsa-miR-18b-5p, hsa-miR-5703, hsa-miR-365b-3p, hsa-miR-935, hsa-miR-3162-3p, hsa-miR-6797-5p, hsa-miR-504-5p, hsa-miR-6511a-5p, hsa-miR-125a-3p, hsa-miR-767-5p, hsa-miR-597-3p, hsa-miR-7973, hsa-miR-383-3p, hsa-miR-8086, hsa-miR-4742-3p, hsa-miR-1248, hsa-miR-887-3p, hsa-miR-216a-3p,
hsa-miR-4644, hsa-miR-766-3p, hsa-miR-526a-5p, hsa-miR-3690, hsa-miR-6747-3p, hsa-miR-466, hsa-miR-6737-5p, hsa-miR-548aa, hsa-miR-8076, hsa-miR-3936, hsa-miR-3148, hsa-miR-450b-5p, hsa-miR-188-5p, hsa-miR-33a-3p, hsa-miR-7851-3p, hsa-miR-487a-3p, hsa-miR-101-3p, hsa-miR-4710, hsa-miR-548t-5p, hsa-miR-520c-3p, hsa-miR-185-5p, hsa-miR-4797-3p, hsa-miR-146a-5p, hsa-miR-4790-3p, hsa-miR-548ae-5p,
hsa-miR-4271, hsa-miR-409-5p, hsa-miR-34a-5p, hsa-miR-3976, hsa-miR-216b-5p, hsa-miR-4743-5p, hsa-miR-4778-5p, hsa-miR-1268a, hsa-miR-7854-3p, hsa-miR-1226-3p, hsa-miR-548d-3p, hsa-miR-425-5p, hsa-miR-586, hsa-miR-518c-5p, hsa-miR-6836-3p, hsa-miR-29b-1-5p, hsa-miR-548ae-3p, hsa-miR-6884-5p, hsa-miR-378f, hsa-miR-5689, hsa-miR-6808-5p, hsa-miR-4294, hsa-miR-4325, hsa-miR-4510, hsa-miR-378j,
hsa-miR-548g-5p, hsa-miR-520h, hsa-miR-3908, hsa-miR-374a-5p, hsa-miR-20a-3p, hsa-miR-3159, hsa-miR-5188, hsa-miR-6129, hsa-miR-4698, hsa-miR-99b-5p, hsa-miR-6079, hsa-miR-6751-3p, hsa-miR-6866-3p, hsa-miR-374c-5p, hsa-miR-5692c, hsa-miR-1276, hsa-miR-633, hsa-miR-6855-5p, hsa-miR-548l, hsa-miR-301a-3p, hsa-miR-2467-5p, hsa-miR-6792-5p, hsa-miR-4772-3p, hsa-miR-331-3p, hsa-miR-6856-3p,
hsa-miR-3977, hsa-miR-4261, hsa-miR-3617-5p, hsa-miR-203a-3p, hsa-miR-548f-5p, hsa-miR-4711-5p, hsa-miR-4692, hsa-miR-1245b-3p, hsa-miR-1343-3p, hsa-miR-4524b-5p, hsa-miR-4678, hsa-miR-3169, hsa-miR-21-5p, hsa-miR-7843-3p, hsa-miR-1288-3p, hsa-miR-198, hsa-miR-4770, hsa-miR-5787, hsa-miR-518b, hsa-miR-670-3p, hsa-miR-448, hsa-miR-302c-3p, hsa-miR-519d-3p, hsa-miR-526b-3p, hsa-miR-367-5p,
hsa-miR-3609, hsa-miR-4421, hsa-miR-324-5p, hsa-miR-18a-3p, hsa-miR-3192-5p, hsa-miR-4264, hsa-miR-183-5p, hsa-miR-4689, hsa-miR-6790-3p, hsa-miR-548am-5p, hsa-miR-5193, hsa-miR-4764-3p, hsa-miR-29a-3p, hsa-miR-34b-3p, hsa-miR-6499-3p, hsa-miR-516b-5p, hsa-miR-2276-3p, hsa-miR-6791-3p, hsa-miR-5582-5p, hsa-miR-6858-5p, hsa-miR-323b-3p, hsa-miR-151a-3p, hsa-miR-106a-5p, hsa-miR-6849-3p, hsa-miR-128-1-5p,
hsa-miR-3610, hsa-miR-518a-3p, hsa-miR-3915, hsa-miR-545-3p, hsa-miR-6081, hsa-miR-1281, hsa-miR-4534, hsa-miR-202-3p, hsa-miR-6795-5p, hsa-miR-378c, hsa-miR-3157-3p, hsa-miR-7154-5p, hsa-miR-1244, hsa-miR-1256, hsa-miR-101-5p, hsa-miR-133a-5p, hsa-miR-4260, hsa-miR-4632-5p, hsa-miR-4775, hsa-miR-516a-3p, hsa-miR-3924, hsa-miR-576-5p, hsa-miR-4659b-3p, hsa-miR-483-5p, hsa-miR-520g-5p,
hsa-miR-186-3p, hsa-miR-3941, hsa-miR-125b-5p, hsa-miR-612, hsa-miR-573, hsa-miR-4517, hsa-miR-548aq-3p, hsa-miR-4287, hsa-miR-5093, hsa-miR-150-5p, hsa-miR-1180-3p, hsa-miR-654-3p, hsa-miR-3652, hsa-miR-6124, hsa-miR-4275, hsa-miR-1178-5p, hsa-miR-592, hsa-miR-940, hsa-miR-302e, hsa-miR-4690-5p, hsa-miR-206, hsa-miR-215-5p, hsa-miR-875-5p, hsa-miR-4671-5p, hsa-miR-31-3p,
hsa-miR-5580-3p, hsa-miR-7162-3p, hsa-miR-4699-5p, hsa-miR-548g-3p, hsa-miR-32-5p, hsa-miR-425-3p, hsa-miR-8083, hsa-miR-889-3p, hsa-miR-4433a-3p, hsa-miR-3685, hsa-miR-6800-3p, hsa-miR-346, hsa-miR-4514, hsa-miR-6868-3p, hsa-miR-646, hsa-miR-8057, hsa-miR-6510-3p, hsa-miR-765, hsa-miR-4700-3p, hsa-miR-5587-5p, hsa-miR-7110-3p, hsa-miR-4530, hsa-miR-6860, hsa-miR-3914, hsa-miR-3074-5p,
hsa-miR-1261, hsa-miR-3611, hsa-miR-4317, hsa-miR-4493, hsa-miR-6131, hsa-miR-20a-5p, hsa-miR-3934-3p, hsa-miR-6838-5p, hsa-miR-512-3p, hsa-miR-548p, hsa-miR-29b-2-5p, hsa-miR-5190, hsa-miR-4292, hsa-miR-584-3p, hsa-miR-143-5p, hsa-miR-30e-3p, hsa-miR-6862-5p, hsa-miR-106a-3p, hsa-miR-4324, hsa-miR-4789-5p, hsa-miR-758-3p, hsa-miR-890, hsa-miR-608, hsa-miR-5584-5p, hsa-miR-378h,
hsa-miR-619-5p, hsa-miR-550a-3p, hsa-miR-4480, hsa-miR-4720-5p, hsa-miR-5587-3p, hsa-miR-7111-5p, hsa-miR-523-5p, hsa-miR-6853-5p, hsa-miR-544b, hsa-miR-3674, hsa-miR-4766-5p, hsa-miR-6727-5p, hsa-miR-4733-5p, hsa-miR-4457, hsa-miR-370-3p, hsa-miR-7156-3p, hsa-miR-4634, hsa-miR-4712-5p, hsa-miR-6817-3p, hsa-miR-6757-5p, hsa-miR-4284, hsa-miR-4688, hsa-miR-4738-3p, hsa-miR-6840-5p, hsa-miR-506-3p,
hsa-miR-6813-3p, hsa-miR-6788-5p, hsa-miR-384, hsa-miR-532-5p, hsa-miR-4774-3p, hsa-miR-132-3p, hsa-miR-4520-2-3p, hsa-miR-520a-5p, hsa-miR-4300, hsa-miR-1298-5p, hsa-miR-3689d, hsa-miR-26a-5p, hsa-miR-574-3p, hsa-miR-574-5p, hsa-miR-5047, hsa-miR-4736, hsa-miR-146b-3p, hsa-miR-4286, hsa-miR-6842-3p, hsa-miR-103a-3p, hsa-miR-3130-3p, hsa-miR-1307-3p, hsa-miR-4289, hsa-miR-664a-3p, hsa-miR-4429,
hsa-miR-8067, hsa-miR-199b-5p, hsa-miR-624-5p, hsa-miR-507, hsa-miR-92a-3p, hsa-miR-4722-5p, hsa-miR-4777-5p, hsa-miR-760, hsa-miR-761, hsa-miR-6787-5p, hsa-miR-6892-3p, hsa-miR-4789-3p, hsa-miR-7113-3p, hsa-miR-4310, hsa-miR-548o-5p, hsa-miR-1178-3p, hsa-miR-3165, hsa-miR-6789-3p, hsa-miR-96-3p, hsa-miR-485-5p, hsa-miR-6749-3p, hsa-miR-4715-3p, hsa-miR-522-5p, hsa-miR-939-3p, hsa-miR-3616-5p,
hsa-miR-6727-3p, hsa-miR-1224-5p, hsa-miR-3124-3p, hsa-miR-3666, hsa-miR-6127, hsa-miR-6864-3p, hsa-miR-6778-5p, hsa-miR-4723-3p, hsa-miR-4685-3p, hsa-miR-6834-5p, hsa-miR-3681-3p, hsa-miR-100-3p, hsa-miR-4668-5p, hsa-miR-6782-5p, hsa-miR-4465, hsa-miR-6799-3p, hsa-miR-6856-5p, hsa-miR-1321, hsa-miR-3176, hsa-miR-5581-3p, hsa-miR-450b-3p, hsa-miR-567, hsa-miR-4270, hsa-miR-570-3p, hsa-miR-5696,
hsa-miR-493-3p, hsa-miR-16-2-3p, hsa-miR-363-3p, hsa-miR-3622a-3p, hsa-miR-6744-3p, hsa-miR-376c-3p, hsa-miR-6782-3p, hsa-miR-1200, hsa-miR-7106-3p, hsa-miR-548b-3p, hsa-miR-1-3p, hsa-miR-155-3p, hsa-miR-4441, hsa-miR-29b-3p, hsa-miR-3192-3p, hsa-miR-124-3p, hsa-miR-3960, hsa-miR-520g-3p, hsa-let-7f-5p, hsa-miR-196a-5p, hsa-miR-1185-1-3p, hsa-miR-509-3p, hsa-miR-4280, hsa-miR-585-3p, hsa-miR-6876-3p,
hsa-miR-518a-5p, hsa-miR-371b-3p, hsa-miR-1909-3p, hsa-miR-3123, hsa-miR-4418, hsa-miR-4745-5p, hsa-miR-4761-3p, hsa-miR-135b-3p, hsa-miR-1253, hsa-miR-7112-5p, hsa-miR-329-3p, hsa-miR-1324, hsa-miR-128-3p, hsa-miR-6807-5p, hsa-miR-6508-3p, hsa-miR-4693-5p, hsa-miR-4252, hsa-miR-5194, hsa-miR-4511, hsa-miR-541-5p, hsa-miR-4297, hsa-miR-3130-5p, hsa-miR-4498, hsa-miR-4799-3p, hsa-miR-876-5p,
hsa-miR-642b-5p, hsa-miR-6847-5p, hsa-miR-513a-3p, hsa-miR-1262, hsa-miR-382-3p, hsa-miR-5697, hsa-miR-328-3p, hsa-miR-28-3p, hsa-miR-511-3p, hsa-miR-103a-2-5p, hsa-miR-6083, hsa-miR-320b, hsa-miR-6500-3p, hsa-miR-1237-5p, hsa-miR-548c-5p, hsa-miR-1301-3p, hsa-miR-186-5p, hsa-miR-657, hsa-miR-4505, hsa-miR-548aj-3p, hsa-miR-1293, hsa-miR-6762-3p, hsa-miR-6832-3p, hsa-miR-5692b, hsa-miR-30a-5p,
hsa-miR-877-5p, hsa-miR-6078, hsa-miR-4665-5p, hsa-miR-340-5p, hsa-miR-4793-3p, hsa-miR-3678-5p, hsa-miR-361-5p, hsa-miR-1295b-3p, hsa-miR-215-3p, hsa-miR-218-5p, hsa-miR-6893-5p, hsa-miR-944, hsa-miR-6126, hsa-miR-599, hsa-miR-6742-5p, hsa-miR-33b-5p, hsa-miR-4635, hsa-miR-4670-3p, hsa-miR-548ah-3p, hsa-miR-449b-3p, hsa-miR-3621, hsa-miR-492, hsa-miR-222-3p, hsa-miR-4731-3p, hsa-miR-6891-5p,
hsa-miR-6837-5p, hsa-miR-875-3p, hsa-miR-3622b-5p, hsa-miR-5006-5p, hsa-miR-4640-5p, hsa-miR-378i, hsa-miR-744-5p, hsa-miR-200b-3p, hsa-miR-548f-3p, hsa-miR-432-3p, hsa-miR-548ap-5p, hsa-miR-525-3p, hsa-miR-4687-5p, hsa-miR-6734-3p, hsa-miR-548h-3p, hsa-miR-2110, hsa-miR-520c-5p, hsa-miR-6073, hsa-miR-513b-5p, hsa-miR-4747-5p, hsa-miR-548n, hsa-miR-4262, hsa-miR-4697-5p, hsa-miR-6867-5p, hsa-miR-218-1-3p,
hsa-miR-146b-5p, hsa-miR-6875-3p, hsa-miR-4734, hsa-miR-3662, hsa-miR-4691-5p, hsa-miR-6878-5p, hsa-miR-3120-3p, hsa-miR-4512, hsa-miR-3187-3p, hsa-miR-1255a, hsa-miR-7974, hsa-miR-520b-3p, hsa-miR-6779-3p, hsa-miR-5588-5p, hsa-miR-3619-3p, hsa-miR-4784, hsa-miR-548az-5p, hsa-miR-504-3p, hsa-miR-4673, hsa-miR-6511a-3p, hsa-miR-4290, hsa-miR-4282, hsa-miR-6741-3p, hsa-miR-488-5p, hsa-miR-184,
hsa-miR-6768-3p, hsa-miR-4793-5p, hsa-miR-138-5p, hsa-miR-4735-3p, hsa-miR-153-5p, hsa-miR-3134, hsa-miR-3689a-3p, hsa-miR-3161, hsa-miR-1285-3p, hsa-miR-210-3p, hsa-miR-181a-2-3p, hsa-miR-6733-3p, hsa-miR-302d-3p, hsa-miR-4279, hsa-miR-6072, hsa-miR-6886-3p, hsa-miR-6507-5p, hsa-miR-499a-3p, hsa-miR-1227-5p, hsa-miR-1266-5p, hsa-miR-3940-3p, hsa-miR-493-5p, hsa-miR-7856-5p, hsa-miR-30d-5p, hsa-miR-8077,
hsa-miR-6734-5p, hsa-miR-1182, hsa-miR-125b-2-3p, hsa-miR-4665-3p, hsa-miR-3143, hsa-miR-203b-3p, hsa-let-7i-5p, hsa-miR-142-3p, hsa-miR-6510-5p, hsa-miR-937-5p, hsa-miR-3665, hsa-miR-490-3p, hsa-miR-3188, hsa-miR-6509-3p, hsa-miR-5705, hsa-miR-412-3p, hsa-miR-548as-3p, hsa-miR-147a, hsa-miR-638, hsa-miR-548ak, hsa-miR-3160-3p, hsa-miR-5001-3p, hsa-miR-4672, hsa-miR-9-5p, hsa-miR-6768-5p,
hsa-miR-7703, hsa-miR-6839-5p, hsa-miR-99b-3p, hsa-miR-2909, hsa-miR-4436a, hsa-miR-6879-5p, hsa-miR-3910, hsa-miR-6499-5p, hsa-miR-19b-3p, hsa-miR-488-3p, hsa-miR-658, hsa-miR-5196-3p, hsa-miR-422a, hsa-miR-499b-3p, hsa-miR-579-3p, hsa-miR-502-3p, hsa-miR-127-5p, hsa-miR-6810-5p, hsa-miR-3154, hsa-miR-4525, hsa-miR-526b-5p, hsa-miR-6781-3p, hsa-miR-127-3p, hsa-miR-433-3p, hsa-miR-664b-5p,
hsa-miR-449a, hsa-miR-451a, hsa-miR-6738-3p, hsa-miR-205-5p, hsa-miR-29a-5p, hsa-miR-6822-5p, hsa-miR-8069, hsa-miR-4762-5p, hsa-miR-155-5p, hsa-miR-629-3p, hsa-miR-889-5p, hsa-miR-593-3p, hsa-miR-372-5p, hsa-miR-99a-5p, hsa-miR-873-3p, hsa-miR-24-3p, hsa-miR-5187-5p, hsa-miR-564, hsa-miR-634, hsa-miR-590-3p, hsa-miR-520f-3p, hsa-miR-377-3p, hsa-miR-424-5p, hsa-miR-605-5p, hsa-miR-503-3p,
hsa-miR-2114-5p, hsa-miR-922, hsa-miR-3162-5p, hsa-miR-4796-3p, hsa-miR-17-5p, hsa-miR-1305, hsa-miR-640, hsa-miR-182-3p, hsa-miR-3200-3p, hsa-miR-4520-3p, hsa-miR-21-3p, hsa-miR-7847-3p, hsa-miR-4768-3p, hsa-miR-6778-3p, hsa-miR-1275, hsa-miR-4653-3p, hsa-miR-6777-3p, hsa-miR-3175, hsa-miR-181b-5p, hsa-miR-518d-5p, hsa-miR-6765-3p, hsa-miR-2682-5p, hsa-miR-324-3p, hsa-miR-6780b-5p, hsa-miR-4664-5p,
hsa-miR-30c-2-3p, hsa-miR-4650-5p, hsa-miR-7975, hsa-miR-1295b-5p, hsa-miR-4426, hsa-miR-6722-3p, hsa-miR-24-2-5p, hsa-miR-151a-5p, hsa-miR-1184, hsa-miR-4329, hsa-miR-5683, hsa-miR-451b, hsa-miR-597-5p, hsa-miR-4762-3p, hsa-miR-6794-3p, hsa-miR-365a-3p, hsa-miR-6783-5p, hsa-miR-1208, hsa-miR-4695-3p, hsa-miR-548an, hsa-miR-637, hsa-miR-7515, hsa-miR-561-3p, hsa-miR-4687-3p, hsa-miR-323a-3p,
hsa-miR-6746-5p, hsa-miR-615-3p, hsa-miR-6846-5p, hsa-miR-655-5p, hsa-miR-498-5p, hsa-miR-181c-5p, hsa-miR-5583-3p, hsa-miR-6084, hsa-miR-6841-5p, hsa-miR-6506-5p, hsa-miR-4434, hsa-miR-8063, hsa-miR-1470, hsa-miR-3155a, hsa-miR-651-3p, hsa-miR-330-3p, hsa-miR-3184-5p, hsa-miR-1193, hsa-miR-544a, hsa-miR-4720-3p, hsa-miR-204-5p, hsa-miR-3133, hsa-miR-6893-3p, hsa-miR-6721-5p, hsa-miR-888-5p,
hsa-miR-3678-3p, hsa-miR-1304-5p, hsa-miR-5699-3p, hsa-miR-409-3p, hsa-miR-30a-3p, hsa-miR-3680-5p, hsa-miR-148a-3p, hsa-miR-4757-3p, hsa-miR-455-5p, hsa-miR-519a-5p, hsa-miR-1197, hsa-miR-3677-5p, hsa-miR-99a-3p, hsa-miR-2392, hsa-miR-3170, hsa-miR-647, hsa-miR-6085, hsa-miR-3167, hsa-miR-4276, hsa-miR-6747-5p, hsa-miR-4651, hsa-miR-4725-3p, hsa-miR-7160-5p, hsa-miR-548bb-5p, hsa-miR-6769a-3p,
hsa-miR-4327, hsa-miR-876-3p, hsa-miR-195-5p, hsa-miR-1914-3p, hsa-miR-499a-5p, hsa-miR-6807-3p, hsa-miR-582-5p, hsa-miR-613, hsa-miR-4473, hsa-miR-3125, hsa-miR-196b-3p, hsa-miR-3689c, hsa-miR-3163, hsa-miR-1247-3p, hsa-miR-6829-5p, hsa-miR-342-3p, hsa-miR-6872-3p, hsa-miR-3680-3p, hsa-miR-100-5p, hsa-miR-519d-5p, hsa-miR-619-3p, hsa-let-7b-3p, hsa-let-7g-3p, hsa-miR-4435, hsa-miR-505-5p,
hsa-miR-452-5p, hsa-miR-3686, hsa-miR-513a-5p, hsa-miR-26a-1-3p, hsa-miR-6757-3p, hsa-miR-4781-3p, hsa-let-7c-5p, hsa-miR-6515-3p, hsa-miR-4488, hsa-miR-135a-5p, hsa-miR-4638-3p, hsa-miR-548e-3p, hsa-miR-199a-5p, hsa-miR-454-5p, hsa-miR-6769b-5p, hsa-miR-4711-3p, hsa-miR-4495, hsa-miR-556-3p, hsa-miR-19b-2-5p, hsa-miR-34c-5p, hsa-miR-4537, hsa-miR-514a-3p, hsa-miR-182-5p, hsa-miR-3194-3p, hsa-miR-545-5p,
hsa-miR-630, hsa-miR-520f-5p, hsa-miR-6796-3p, hsa-miR-194-5p, hsa-miR-6504-3p, hsa-miR-6802-5p, hsa-miR-631, hsa-miR-7114-3p, hsa-miR-374a-3p, hsa-miR-655-3p, hsa-miR-548ad-5p, hsa-miR-190a-3p, hsa-miR-5007-5p, hsa-miR-4318, hsa-miR-1286, hsa-miR-7113-5p, hsa-miR-3689b-3p, hsa-miR-10a-5p, hsa-miR-6829-3p, hsa-miR-3615, hsa-miR-19a-5p, hsa-miR-199b-3p, hsa-miR-4802-3p, hsa-miR-664b-3p, hsa-miR-2278,
hsa-miR-192-3p, hsa-miR-6851-3p, hsa-miR-4652-3p, hsa-miR-5698, hsa-miR-7845-5p, hsa-miR-1252-5p, hsa-miR-133a-3p, hsa-miR-149-5p, hsa-miR-6881-3p, hsa-miR-4696, hsa-miR-137-3p, hsa-miR-4464, hsa-miR-144-5p, hsa-miR-221-5p, hsa-miR-15b-5p, hsa-miR-6754-3p, hsa-miR-16-1-3p, hsa-miR-4448, hsa-miR-4729, hsa-miR-203a-5p, hsa-miR-1207-3p, hsa-miR-5003-3p, hsa-miR-98-3p, hsa-miR-93-5p, hsa-miR-139-3p,
hsa-miR-3155b, hsa-miR-5088-3p, hsa-miR-1250-3p, hsa-miR-193a-5p, hsa-miR-1202, hsa-miR-1227-3p, hsa-miR-583, hsa-miR-223-5p, hsa-miR-378d, hsa-miR-1277-5p, hsa-miR-363-5p, hsa-miR-6748-5p, hsa-miR-3150a-3p, hsa-miR-6774-5p, hsa-miR-527, hsa-miR-1468-3p, hsa-miR-589-3p, hsa-miR-4295
